# ceramide cholinephosphotransferase activity

Organism: Sus scrofa
Source: Gene Ontology annotations
Aspect: molecular function
Evidence codes: IBA biological aspect of ancestor; IEA electronic annotation

Catalysis of the reaction: CDP-choline + ceramide = CMP + H+ + sphingomyelin.

Genes annotated directly (3):
- SAMD8 (sterile alpha motif domain containing 8): enables, IBA
- SGMS1 (sphingomyelin synthase 1): enables, IBA; IEA
- SGMS2 (sphingomyelin synthase 2): enables, IBA; IEA

Identifier: GO:0047493
Parent terms: is a phosphotransferase activity, for other substituted phosphate groups
